# MDST8

Organism: Homo sapiens
Source: Harmonizome dataset Sanger Dependency Map Cancer Cell Line Proteomics
Set type: cell line
Association: gene-cell line associations by differential expression of genes across cell lines
Measurement: protein expression by mass spectrometry

cell line derived from large_intestine (Cancer Cell Line Encyclopedia)

Higher abundance (100):
- A2M (alpha-2-macroglobulin)
- ACO1 (aconitase 1)
- ACP5 (acid phosphatase 5, tartrate resistant)
- ACTR1A (actin related protein 1A)
- ALB (albumin)
- ANAPC4 (anaphase promoting complex subunit 4)
- ARL4C (ARF like GTPase 4C)
- ARL8B (ARF like GTPase 8B)
- ARNT (aryl hydrocarbon receptor nuclear translocator)
- ARPC1A (actin related protein 2/3 complex subunit 1A)
- ATP6V1E1 (ATPase H+ transporting V1 subunit E1)
- AVL9 (AVL9 cell migration associated)
- BAZ2A (bromodomain adjacent to zinc finger domain 2A)
- BNIP3L (BCL2 interacting protein 3 like)
- BOD1L1 (biorientation of chromosomes in cell division 1 like 1)
- BRI3 (brain protein I3)
- C11orf68 (chromosome 11 open reading frame 68)
- CAMSAP3 (calmodulin regulated spectrin associated protein family member 3)
- CCDC175 (coiled-coil domain containing 175)
- CD151 (CD151 molecule (Raph blood group))
- CDC42EP5 (CDC42 effector protein 5)
- CDK17 (cyclin dependent kinase 17)
- CDK5 (cyclin dependent kinase 5)
- CDKN1A (cyclin dependent kinase inhibitor 1A)
- CDON (cell adhesion associated, oncogene regulated)
- CHD8 (chromodomain helicase DNA binding protein 8)
- CLIP2 (CAP-Gly domain containing linker protein 2)
- CLK3 (CDC like kinase 3)
- CTSA (cathepsin A)
- CTSS (cathepsin S)
- CUL4B (cullin 4B)
- DENND5B (DENN domain containing 5B)
- DNMBP (dynamin binding protein)
- DTD1 (D-aminoacyl-tRNA deacylase 1)
- EEA1 (early endosome antigen 1)
- EHBP1 (EH domain binding protein 1)
- EIF6 (eukaryotic translation initiation factor 6)
- ELL (elongation factor for RNA polymerase II)
- ESRRB (estrogen related receptor beta)
- FAM184A (family with sequence similarity 184 member A)
- FKBP1A (FKBP prolyl isomerase 1A)
- FLNC (filamin C)
- FTH1 (ferritin heavy chain 1)
- FURIN (furin, paired basic amino acid cleaving enzyme)
- GDAP2 (ganglioside induced differentiation associated protein 2)
- GEMIN6 (gem nuclear organelle associated protein 6)
- GNPDA1 (glucosamine-6-phosphate deaminase 1)
- GPR82 (G protein-coupled receptor 82)
- ILK (integrin linked kinase)
- IWS1 (interacts with SUPT6H, CTD assembly factor 1)
- LAMTOR1 (late endosomal/lysosomal adaptor, MAPK and MTOR activator 1)
- LOC101060177
- MAN2B1 (mannosidase alpha class 2B member 1)
- MCFD2 (multiple coagulation factor deficiency 2, ER cargo receptor complex subunit)
- METTL14 (methyltransferase 14, N6-adenosine-methyltransferase non-catalytic subunit)
- MGAT5 (alpha-1,6-mannosylglycoprotein 6-beta-N-acetylglucosaminyltransferase)
- MLPH (melanophilin)
- MLST8 (MTOR associated protein MLST8)
- MMP14 (matrix metallopeptidase 14)
- NCS1 (neuronal calcium sensor 1)
- NDUFC2 (NADH:ubiquinone oxidoreductase subunit C2)
- NPC2 (NPC intracellular cholesterol transporter 2)
- NUDCD3 (NudC domain containing 3)
- OTUD7B (OTU deubiquitinase 7B)
- PANX1 (pannexin 1)
- PEX3 (peroxisomal biogenesis factor 3)
- PI4K2A (phosphatidylinositol 4-kinase type 2 alpha)
- PI4K2B (phosphatidylinositol 4-kinase type 2 beta)
- PLBD2 (phospholipase B domain containing 2)
- PRMT1 (protein arginine methyltransferase 1)
- PRNP (prion protein (Kanno blood group))
- PURB (purine rich element binding protein B)
- R3HCC1 (R3H domain and coiled-coil containing 1)
- RAB11FIP1 (RAB11 family interacting protein 1)
- RAB27B (RAB27B, member RAS oncogene family)
- RHOXF1 (Rhox homeobox family member 1)
- RPP38 (ribonuclease P/MRP subunit p38)
- RPS27L (ribosomal protein S27 like)
- SDCBP (syndecan binding protein)
- SH2D3C (SH2 domain containing 3C)
- SH3BP4 (SH3 domain binding protein 4)
- SKA3 (spindle and kinetochore associated complex subunit 3)
- SLC12A9 (solute carrier family 12 member 9)
- SLC52A2 (solute carrier family 52 member 2)
- SOD2 (superoxide dismutase 2)
- SPTA1 (spectrin alpha, erythrocytic 1)
- STAG2 (STAG2 cohesin complex component)
- TFIP11 (tuftelin interacting protein 11)
- TNFRSF21 (TNF receptor superfamily member 21)
- TOLLIP (toll interacting protein)
- TOM1 (target of myb1 membrane trafficking protein)
- TPP1 (tripeptidyl peptidase 1)
- TSSC4 (tumor suppressing subtransferable candidate 4)
- TTYH3 (tweety family member 3)
- UTP23 (UTP23 small subunit processome component)
- VAT1L (vesicle amine transport 1 like)
- VKORC1L1 (vitamin K epoxide reductase complex subunit 1L1)
- YKT6 (YKT6 vesicular SNARE protein)
- YTHDC1 (YTH N6-methyladenosine RNA binding protein C1)
- ZW10 (zw10 kinetochore protein)

Lower abundance (98):
- ACAA2 (acetyl-CoA acyltransferase 2)
- ACADM (acyl-CoA dehydrogenase medium chain)
- AK4 (adenylate kinase 4)
- ARMC1 (armadillo repeat containing 1)
- ASAP1 (ArfGAP with SH3 domain, ankyrin repeat and PH domain 1)
- ASF1A (anti-silencing function 1A histone chaperone)
- ATG9A (autophagy related 9A)
- BCL7A (BAF chromatin remodeling complex subunit BCL7A)
- BCR (BCR activator of RhoGEF and GTPase)
- BMP2K (BMP2 inducible kinase)
- CASP7 (caspase 7)
- CCDC43 (coiled-coil domain containing 43)
- CD58 (CD58 molecule)
- CEP97 (centrosomal protein 97)
- CERS1 (ceramide synthase 1)
- CHD2 (chromodomain helicase DNA binding protein 2)
- CPNE2 (copine 2)
- CPT1A (carnitine palmitoyltransferase 1A)
- CTDP1 (CTD phosphatase 1)
- DDA1 (DET1 and DDB1 associated 1)
- DDAH1 (dimethylarginine dimethylaminohydrolase 1)
- DNAJC11 (DnaJ heat shock protein family (Hsp40) member C11)
- EBAG9 (estrogen receptor binding site associated antigen 9)
- ELMO1 (engulfment and cell motility 1)
- EZR (ezrin)
- FAM32A (family with sequence similarity 32 member A)
- FKBP11 (FKBP prolyl isomerase 11)
- GCLC (glutamate-cysteine ligase catalytic subunit)
- GGPS1 (geranylgeranyl diphosphate synthase 1)
- GPD1L (glycerol-3-phosphate dehydrogenase 1 like)
- GPSM2 (G protein signaling modulator 2)
- HDAC1 (histone deacetylase 1)
- HDDC3 (HD domain containing 3)
- HMG20B (high mobility group 20B)
- HTATIP2 (HIV-1 Tat interactive protein 2)
- IGFBP6 (insulin like growth factor binding protein 6)
- IQSEC1 (IQ motif and Sec7 domain ArfGEF 1)
- ISYNA1 (inositol-3-phosphate synthase 1)
- KDM3B (lysine demethylase 3B)
- KIF22 (kinesin family member 22)
- KIFC1 (kinesin family member C1)
- KNOP1 (lysine rich nucleolar protein 1)
- LAMB3 (laminin subunit beta 3)
- LMNB1 (lamin B1)
- LOC105373961
- LRIF1 (ligand dependent nuclear receptor interacting factor 1)
- MAGEA1 (MAGE family member A1)
- MAP2K4 (mitogen-activated protein kinase kinase 4)
- MDC1 (mediator of DNA damage checkpoint 1)
- MED1 (mediator complex subunit 1)
- METAP2 (methionyl aminopeptidase 2)
- MIA2 (MIA SH3 domain ER export factor 2)
- MPRIP (myosin phosphatase Rho interacting protein)
- MSK32
- MTMR14 (myotubularin related protein 14)
- MUC4 (mucin 4, cell surface associated)
- NADK2 (NAD kinase 2, mitochondrial)
- NHSL3 (NHS like 3)
- NKAP (NFKB activating protein)
- NKIRAS1 (NFKB inhibitor interacting Ras like 1)
- NOMO1 (NODAL modulator 1)
- NSMCE4A (NSE4A component of SMC5/6 complex)
- NUP133 (nucleoporin 133)
- NVL (nuclear VCP like)
- OPLAH (5-oxoprolinase, ATP-hydrolysing)
- PKP4 (plakophilin 4)
- POGZ (pogo transposable element derived with ZNF domain)
- PPIE (peptidylprolyl isomerase E)
- RABGAP1L (RAB GTPase activating protein 1 like)
- RANBP9 (RAN binding protein 9)
- RAP1GAP (RAP1 GTPase activating protein)
- RBM14 (RNA binding motif protein 14)
- RBM27 (RNA binding motif protein 27)
- RBMS2 (RNA binding motif single stranded interacting protein 2)
- RMDN1 (regulator of microtubule dynamics 1)
- RNF113A (ring finger protein 113A)
- RPRD2 (regulation of nuclear pre-mRNA domain containing 2)
- SDE2 (spliceosome associated SDE2)
- SEMA3C (semaphorin 3C)
- SETD2 (SET domain containing 2, histone lysine methyltransferase)
- SLC6A6 (solute carrier family 6 member 6)
- SMAP1 (small ArfGAP 1)
- SMARCD2 (SWI/SNF related BAF chromatin remodeling complex subunit D2)
- SYNE3 (spectrin repeat containing nuclear envelope family member 3)
- TACC3 (transforming acidic coiled-coil containing protein 3)
- TFAP2A (transcription factor AP-2 alpha)
- TIPE3 (TNF alpha induced protein 8 like 3)
- TP53BP2 (tumor protein p53 binding protein 2)
- TRIM26 (tripartite motif containing 26)
- TRIM33 (tripartite motif containing 33)
- TRMT61B (tRNA methyltransferase 61B)
- TRRAP (transformation/transcription domain associated protein)
- TUBA4A (tubulin alpha 4a)
- UBAP1 (ubiquitin associated protein 1)
- WRNIP1 (WRN helicase interacting protein 1)
- ZMYM3 (zinc finger MYM-type containing 3)
- ZNF248 (zinc finger protein 248)
- ZNF280C (zinc finger protein 280C)

Link: https://cellmodelpassports.sanger.ac.uk/passports/SIDM00527
